# PMC8017594-LSA-2019-00332 Table S3 Table 14.xls-kalirin-GEF1- RAC1-inh overlaps-Unnamed 4 KALRN

Organism: Homo sapiens
Source: Enrichr library Rummagene kinases
Set type: gene sets mined from supplementary tables of open-access papers
Resource: https://rummagene.com/

Genes (45):
ALKBH1, APEX1, ARPC4, CHCHD3, COL25A1, CYLD, DDHD2, DDX55, DHCR24, DST, EARS2, EMC4, ETV1, FHL1, FUT8, HECA, HSPA8, IFFO2, ITM2B, KIF6, KLHL7, MGMT, MMUT, MPDZ, MRPS15,
NNT, ORMDL2, POLH, POLR3K, QTMAN, RCCD1, SCUBE1, SESN3, SIAH1, SNRPC, STK25, STXBP5L, TAPT1, TFB1M, TRIM25, UNC80, URB2, USP53, WDR76, ZNF516

Study: PMC8017594
